keratan sulfate proteoglycan metabolic process
Homo sapiens, Harmonizome dataset GO Biological Process Annotations 2025

Link: http://amigo.geneontology.org/amigo/term/GO:0042339
Set type: biological process
Association: gene-biological process associations from curated gene annotations
Measurement: association by literature curation

Genes (18):
B3GNT2 B3GNT3 B3GNT4 B3GNT7 B4GALT4 B4GAT1 CHST1 CHST2 CHST5 CHST6 GLB1 GNS SLC35D2 ST3GAL1 ST3GAL2 ST3GAL3 ST3GAL4 ST3GAL6
